Organism: Danio rerio
Source: FishEnrichr library GO Biological Process GeneRIF Predicted zscore
Set type: genes predicted for the term from their co-expression with genes already linked to it

Genes (90):
actn2b, akt2, alcama, alcamb, amotl2a, bmp10, boc, cav1, cdh2, cdon, cdx4, col18a1a, creb3l2, cyp2aa9, dlx3b, dtnba, dusp6, ednraa, efnb2b, ephb4a, ephb4b, fbn3, fgf3, fgfrl1a, fn1a,
foxc1a, frem1b, fzd2, fzd7a, gas6, gata5, gata6, gnrh3, gpc4, hmcn2, hoxb1a, hspb7, igf2bp1, inppl1a, isl2a, ism1, jam3b, kcnh6a, krt8, lamb1a, ldb3a, lrrc39, mcamb, meox1, mical2a,
mmp15b, msrb3, myf5, myh10, myo18ab, naca, net1, nppa, nppb, pard6gb, pes1, plod1a, popdc1, popdc2, ppp2r3a, rax, rbm24a, rnf207b, rock2a, rps19, ruvbl2, sec31a, sfrp5, six3b, slit3,
smad1, smo, sox21a, sulf1, tbx20, tgfb3, tnnt2a, tpm4a, unc45b, vclb, wls, wnt5b, yap1, ybx1, zeb1b

Set: muscle tissue morphogenesis (GO:0060415)
